ZNF484 (zinc finger protein 484)
Homo sapiens, ChIP-Atlas target genes

Method: ChIP-seq peaks within 1 kb of the transcription start site, averaged over public experiments; at most 1,000 genes are listed

Genes ranked by mean peak score (608):
NPAS4, IQSEC3, XKR7, CELSR3, HTR5A, GORASP2, CPLX2, MTRNR2L2, RAB37, L1CAM, GLRA1, RANBP3, CHGB, MTRNR2L8, BARHL1, EPHA10, NTSR2, SCRT1, MAPK8IP2, CCDC92B, LHFPL5, PTPRS, PTPRN, SST, HES3,
SCRT2, CDIP1, HEMK2, CHRNB2, HDAC2, RNF130, OGDHL, NPPB, PCNA, SNAP25, SLC12A5, HPCA, MMP24, STMN3, VWC2L, FAM227B, DTWD1, TMEM181, PMS2, AIMP2, STX16, H4C12, SLC7A6OS, PRMT7, ABCC6,
LEMD3, KCNK12, EIF4A3, KLF11, GRM1, DTD2, CHRM4, RMND5A, ENOSF1, SRRM3, HECTD1, VGF, SEZ6, PMVK, SVOP, UNC80, MARCHF4, KCNH4, SEZ6L2, ASPHD1, FANCL, USP53, PDE1C, RFC1, CHGA,
KDM3A, SLC25A21, ANKRD36, HMGA1, HS3ST2, TUBGCP3, EBAG9, LCLAT1, KATNA1, AATF, UBE2Q1, KCNH6, GCFC2, TMEM106B, SCG3, RBM28, ANKRD36C, ZCCHC7, CASC3, IKZF3, ANK1, WDR36, NRSN1, LTV1, SCAMP5,
BCL7B, G2E3, BICDL1, SLC39A3, SNX5, MGME1, TMEM179, PYURF, PIGY, HERC3, CYB5R4, PIK3R3, DNAJC6, ZNF292, TMEM186, POLR2J3, PMM2, NOL7, GRIA2, NMS, MRPL44, ODC1, USPL1, PGBD5, HMGB1,
UTP11, HBQ1, WDSUB1, EPM2A, AP3B2, CCDC88C, CPQ, TRIM44, NET1, GRM2, CERS6, SYN1, MOB4, GPR78, SNRPB2, MPHOSPH6, MRPL54, APBA3, SAYSD1, SAR1B, H2BC5, CDK5RAP1, ANKRD36B, ZBTB35, SPOP,
PHF3, USP14, PSMD6, NR1D1, NPDC1, ACAT1, TPH2, GPR6, GJA10, ANKRD34C, ACTL6B, PET117, KAT14, HHIPL1, HES6, CCDC85C, SCFD1, CNPY3, TMX3, CCDC102B, H4C2, ZNF473, VRK3, AIP, YIF1A,
MC1R, STK25, SPAG4, FAM163B, DHDDS, MARCHF11, CPNE4, CALB1, AKAIN1, PRKDC, MCM4, EBPL, ZFYVE27, RPL31, PAQR4, CDC16, SCGN, TACO1, SLC25A10, ZNF451, TCAIM, NDUFAF5, LOC100287896, LIPT2, H4C3,
ESF1, EPOP, HSPE1-MOB4, HSPE1, HSPD1, COPS6, ATP6V1B2, SPHK1, SGTA, NUF2, AGPAT5, AMER3, PLEKHM3, XKR9, XKR4, LACTB2, NCOA5, TSEN54, ITPRID2, TSLIG3B, CASKIN2, LRIF1, MRPL3, ARL6IP1, NUP62,
IL4I1, ATF5, NRL, CENPA, PIMREG, ZNF337, MED31, EFCAB13, CSTF1, C17orf100, AURKA, POLE4, LRRC37A3, HLTF, ENO1, CKLF-CMTM1, CKLF, E2F6, PRMT5, NPRL2, NPM1, MLXIP, LMCD1, CYB561D2, CTXN2,
TIGD1, TASOR, RSPH3, EIF4E2, RABGGTA, TBC1D32, SRP19, SPTSSA, NME1-NME2, NME1, ALKBH2, TCFL5, NEURL2, LRP2BP, CTSA, ANKRD37, ABCA3, SOD1, SGF29, NXF1, LAMP1, THUMPD3, EVI5, SLBP, DDX56,
TRIM8, TINF2, PLS1, PGRMC2, HM13, GTF3A, G6PC3, CACYBP, ATIC, WDR74, TRIM67, SRSF6, PSMF1, GGA2, PTDSS1, NSFL1C, MTERF3, LOC112694756, GTF3C3, LATS1, GINS3, DIABLO, CFL2, CD320, GXYLT1,
PYGB, PDE12, DUS3L, CISD1, NPHP3, RNASEH1, SPRYD4, FAAP20, EIF3B, KCTD13, HDAC4, FAM133B, TIMM22, MRPS31, ADAM17, TOMM5, HERPUD1, TM9SF1, PERP, ZNFX1, PSMD3, C6orf136, UTP18, MTF2, MRPS35,
MBTD1, KANSL3, BMS1, ACBD6, ZC2HC1C, SEC23A, HTR1A, EIF5B, AK2, ACYP1, DDX1, C14orf119, ACIN1, LRRC59, GTF2H2C_2, GTF2H2C, CMTR2, UBAP2L, TMEM268, SMPD3, SCAPER, RBM18, MRRF, GCA, CCDC88A,
LTAP1, GEMIN7, ANKAR, TOP1, ASCC3, EFHD1, CDCA7, TMEM242, SRSF7, RPIA, PTP4A2, PCSK9, L3HYPDH, JKAMP, TMEM177, STX18, SCAND1, NOC3L, H4C15, H4C14, FNBP1, TEX10, MRPL58, ERLIN1, STK36,
RNF25, PSMD14, OSGIN2, MRNIP, INSR, FOXRED2, EIF2S2, RBL1, MTHFD1, AAR2, TBC1D13, SNU13, SNRPB, SLC35A3, SIRT4, PDCD2L, OSTM1, MSH5, FUS, EAPP, CTXN1, TMEM41A, RBSN, H1-2, DNAJA2,
COG7, ABCB6, SNF8, PRKRA, PJVK, MYLIP, CITED2, RNF187, RAB5IF, HAAO, CIMIP6, VPS29, RAP2B, RAD9B, NFKBIA, DNAH14, SF3A2, PLEKHJ1, PCCB, MRTFB, HEATR5A, GTF3C4, DLD, DHRS2, DDX31,
C6orf89, ACYP2, UNK, PEX3, GOLGA4, DPY19L4, ADAT2, VPS33A, TRIM26, OCEL1, NBPF1, MIA2, HDDC2, DNAJB12, DHRS4, DCP1A, PHF20, MGA, HUS1, EIF2D, CCNC, MED11, GOPC, CNTRL, C5,
TTI2, TRMT61B, TRIM25, TAPBPL, SLC38A1, SGO2, RPS21, PNN, PLEKHG4, MTHFD2, MPHOSPH10, MCEE, IPO4, NID1, MTIF2, CFDP1, BBS1, SLC36A4, INO80D, ZKSCAN8, NSUN5, H2BC8, H2AC8, ZNF391, XPO5,
WDR35, TANK, POLH, PKIG, POLR1B, COX18, ZC3H7A, TMEM169, THOC3, SNRPD1, PECR, NMI, DYNLT2, SRP68, SMIM26, PDIA3, ERMARD, B4GALT1, ZNF843, PLD6, WRNIP1, TSEN15, ERLEC1, DPY30, ASB3,
SLC35F5, PSME3, LRRC58, CRNKL1, CFAP61, ACTR5, TMA16, MXD1, ID1, FN1, MRPS15, H4C11, CLN8, NOL10, DCP1B, ALG6, NOP58, KANK1, GTF2A1, TRPM7, KIAA1586, HEXA, RIMOC1, ANO10, ABHD5,
PSMA6, MYH7B, GSS, TPCN1, ISM1, DRC10, CEP135, ZNF638, ZNF219, TRMT6, TMX4, MCM8, MAPKAPK5, FOCAD, FAM177A1, C12orf57, SCAND3, NDUFS7, ITSN2, CWC25, AFF4, TM4SF5, DCPS, CPPED1, ASNSD1,
ASDURF, WTAP, SOD2, RBM45, GFPT1, CNNM1, USP47, RRP1B, RPLP1, ROMO1, NFS1, HSF2BP, THUMPD2, DCAF11, ZNF501, MRPL16, GINS1, UNC50, PDS5A, HLCS, HEXD, COA5, AHI1, XRN2, TPD52L2,
MFF, COMMD1, CCT4, TOB2, SUGP2, ARMC6, WDPCP, WASHC4, TMEM230, MRPL19, MDH1, AP1G2, LDHA, COQ9, CIAPIN1, LDAH, HIBADH, VPS16, PCED1A, H2AC19, H2AC18, DBP, TSR1, TFPT, SGSM2,
PRPF31, ZNF76, XYLB, TRPC4AP, MEF2A, DHRS4L2, RINT1, STEAP2
